Organism: Homo sapiens
Source: Harmonizome dataset GO Biological Process Annotations 2025
Set type: biological process
Association: gene-biological process associations from curated gene annotations
Measurement: association by literature curation

Genes (60):
- MED26 (mediator complex subunit 26)
- MED23 (mediator complex subunit 23)
- MED19 (mediator complex subunit 19)
- TBP (TATA-box binding protein)
- TAF6 (TATA-box binding protein associated factor 6)
- TAF5 (TATA-box binding protein associated factor 5)
- PAXIP1 (PAX interacting protein 1)
- FOSL1 (FOS like 1, AP-1 transcription factor subunit)
- MBD4 (methyl-CpG binding domain 4, DNA glycosylase)
- MED14 (mediator complex subunit 14)
- MITF (melanocyte inducing transcription factor)
- MED11 (mediator complex subunit 11)
- MED25 (mediator complex subunit 25)
- TAF11 (TATA-box binding protein associated factor 11)
- TAF1 (TATA-box binding protein associated factor 1)
- MED29 (mediator complex subunit 29)
- MED30 (mediator complex subunit 30)
- ZNHIT1 (zinc finger HIT-type containing 1)
- MED20 (mediator complex subunit 20)
- MED6 (mediator complex subunit 6)
- MED7 (mediator complex subunit 7)
- MED22 (mediator complex subunit 22)
- NKX2-5 (NK2 homeobox 5)
- TAF12 (TATA-box binding protein associated factor 12)
- TAF8 (TATA-box binding protein associated factor 8)
- MED8 (mediator complex subunit 8)
- TWIST1 (twist family bHLH transcription factor 1)
- MED13 (mediator complex subunit 13)
- KAT8 (lysine acetyltransferase 8)
- SETX (senataxin)
- CEBPA (CCAAT enhancer binding protein alpha)
- MED24 (mediator complex subunit 24)
- GTF2A1 (general transcription factor IIA subunit 1)
- TAF7 (TATA-box binding protein associated factor 7)
- MED15 (mediator complex subunit 15)
- MED10 (mediator complex subunit 10)
- HNF1A (HNF1 homeobox A)
- MED12 (mediator complex subunit 12)
- TAF10 (TATA-box binding protein associated factor 10)
- JUN (Jun proto-oncogene, AP-1 transcription factor subunit)
- MED4 (mediator complex subunit 4)
- BCLAF1 (BCL2 associated transcription factor 1)
- MED27 (mediator complex subunit 27)
- MED18 (mediator complex subunit 18)
- MED16 (mediator complex subunit 16)
- MED31 (mediator complex subunit 31)
- HNF1B (HNF1 homeobox B)
- TAF9 (TATA-box binding protein associated factor 9)
- SRF (serum response factor)
- MED9 (mediator complex subunit 9)
- TAF4 (TATA-box binding protein associated factor 4)
- GTF2A2 (general transcription factor IIA subunit 2)
- MED17 (mediator complex subunit 17)
- TAF2 (TATA-box binding protein associated factor 2)
- TAF3 (TATA-box binding protein associated factor 3)
- TAF13 (TATA-box binding protein associated factor 13)
- MED21 (mediator complex subunit 21)
- TAF4B (TATA-box binding protein associated factor 4b)
- MED28 (mediator complex subunit 28)
- DHX36 (DEAH-box helicase 36)

Set: positive regulation of DNA-templated transcription initiation
Link: http://amigo.geneontology.org/amigo/term/GO:2000144
